Organism: Homo sapiens
Source: ChEA3, GTEx co-expression library
Content: the 300 genes whose expression follows the factor's most closely across GTEx samples

Co-expressed genes (300):
PLAA, PSMC1, AIMP2, UTP11, KPNA1, ADSL, ABRAXAS2, PSMD7, RPUSD4, FHL3, KBTBD4, TMEM11, RAD23A, HEXIM2, MRPS18A, ASB8, TYW2, OGFOD1, KPNA3, PDCD2L, KEAP1, RAPSN, CCDC43, FEM1A, USP13,
TMEM186, EGLN1, RYR1, LBX1, TMEM233, IP6K3, PROB1, MEMO1, USO1, KPNA4, ASB16, OPTN, DCAF6, KLHL27, PSMA7, TAF12-DT, PHTF2, POPDC3, PRKAR2A, KLHL41, PSMC2, CRNKL1, E2F6, HOXC10, STAC3,
USP38, JSRP1, ECPAS, MNAT1, TBX15, OSBPL11, RNF123, PYGM, PRPF18, PSMD3, DNASE1L1, PTCD1, FASTKD5, USP39, CUL5, PGM1, DDX19A, TADA2B, UBR3, BCL2L13, SIX4, SMTNL2, KCNJ11, CKM, CACNG6,
UCP3, CHRNB1, TRIM52-AS1, ENO3, ANKRD23, CHRNA10, MRLN, PPP6C, C5orf22, ASB2, EYA4, RPAP3, RWDD2B, ZC3HC1, CACNG1, GTPBP8, MCPH1, RPP25L, MYOZ1, SNORA31B, TRDN, ITIH6, ZSCAN21, TRIM72, HMGN3-AS1,
COA7, EIF3C, EMC6, PSMD1, SRRD, NEU3, DUSP13B, RRP15, MAPK12, PRECSIT, ART1, UBE3A, MYO18B, CAND2, CUL4A, HIF1AN, UBE2D1, HOXC9, LRRC47, JPH1, ANKRD39, PSMD11, ASB12, TIMM29, COPS3,
LINGO4, DDX59, TTN, BTBD1, GNPAT, TRIM54, TNNI2, CMYA5, INTS12, ALKBH1, MRPL58, NAA50, NSMCE2, EXOC8, TATDN1, KLHL40, HJV, KLHL38, PSMB5, EIF2B3, NEDD4, MMADHC, CLIP1, OBSCN, RASA4B,
COQ8A, KLHL30, TMOD4, PHKA1, SYPL2, MRPL9, NOP9, ADRM1, CLTCL1, MYPN, RAB12, PGPEP1L, UFD1, MYBPC2, ENDOG, CUTC, MAVS, MYBPC1, CAP2, KCMF1, BEST3, PRKAG3, THTPA, PUDP, C19orf47,
TMEM38A, NAA30, POLR3GL, PHKG1, KANSL2, PRKAG1, CHCHD3, ALPK3, PCNT, TRIM63, PSMD12, LACTB, ABCF2, QRSL1, SAMM50, LINC01372, TNNT1, FASTKD2, TNNC2, RPP14, MYL11, NFE2L1, TSR1, PRMT5, ASNSD1,
GYG1, HCCS, LRRC2, ZYG11B, RNASEH1, UBFD1, TPM3, SYNC, KCNA7, TIMM23B, SMIM26, NARS2, LINC01996, PITPNA-AS1, RAI1-AS1, SMAP1, PFKM, NPLOC4, TTC33, PDAP1, MYL1, IDI2, P2RX6, TNNT3, ZNF778,
ZNF79, MRPS18C, UBE2G1, MAFA, ATF1, TXLNB, SIX1, LMOD3, PCBD2, TRIM32, APOOL, FAM185A, CHMP1B, CTDNEP1, SLC29A2, UBAC1, NT5C1A, PREP, SH3BGR, RTN2, TMEM38B, RAMAC, DUSP29, ADSS1, RP9,
C18orf21, RAF1, RPAP1, PET117, SPRTN, CHAF1B, VTA1, MRPL14, TOX4, ZNF41, ALKBH3, CNOT4, ATP2A1-AS1, COX10, COPS5, TMLHE, RNFT1-DT, EIF4E2, CAV3, HAT1, SPPL2A, SCN4A, MRPS16, THAP1, MRPS18B,
GPATCH3, RASA4, MYO18A, EIF3J, AP4E1, MRPS17, METTL22, BECN1, TRMT61B, TRAPPC2B, ATP2A1, TTF1, NAF1, CYB5R1, HECTD1, MIOS, CEBPZ, EMC3, DDX28, RPUSD2, AFG3L2, ZBED1, MRPL46, UBIAD1, PPP3CC

Transcription factor: BRF2 (BRF2 general transcription factor IIIB subunit)
